7S RNA binding
Saccharomyces cerevisiae S288C, Gene Ontology annotations

Binding to a 7S RNA, the RNA component of the signal recognition particle (SRP).

Identifier: GO:0008312
Parent terms: is a RNA binding
Aspect: molecular function
Evidence codes: IBA biological aspect of ancestor; IDA direct assay; IEA electronic annotation

Genes annotated directly (7):
- SRP72 (signal recognition particle subunit SRP72): enables, IEA; IBA
- SEC65 (RNA-binding signal recognition particle subunit SEC65): enables, IDA PMID:14681587; IEA; IBA
- SRP14 (RNA-binding signal recognition particle subunit SRP14): enables, IDA PMID:10573124; IEA
- NAB2 (mRNA-binding protein NAB2): enables, IDA PMID:26220998
- SRP54 (RNA-binding signal recognition particle subunit SRP54): enables, IDA PMID:14681587; IEA; IBA
- RPF2 (rRNA-binding ribosome biosynthesis protein RPF2): enables, IDA PMID:11864606
- SRP68 (signal recognition particle subunit SRP68): enables, IEA
